N-acylphosphatidylethanolamine metabolic process
Caenorhabditis elegans, Gene Ontology annotations

The chemical reactions and pathways involving N-acylphosphatidylethanolamines. An N-acylphosphatidylethanolamine is a phosphatidylethanolamine substituted at nitrogen by an acyl group.

Identifier: GO:0070292
Synonyms: N-acylphosphatidylethanolamine metabolism; NAPE metabolic process; NAPE metabolism
Parent terms: is a phosphatidylethanolamine metabolic process
Aspect: biological process
Evidence codes: IBA biological aspect of ancestor

Genes annotated directly (2):
- nape-1 (N-acyl-phosphatidylethanolamine-hydrolyzing phospholipase D 1): involved in, IBA
- nape-2 (N-acyl-phosphatidylethanolamine-hydrolyzing phospholipase D 2): involved in, IBA
